Organism: Homo sapiens
Source: miEAA, GO Annotations indirect mature

microRNAs (234):
hsa-let-7a-2-3p, hsa-let-7a-5p, hsa-let-7b-5p, hsa-let-7c-3p, hsa-let-7c-5p, hsa-let-7d-5p, hsa-let-7e-5p, hsa-let-7f-5p, hsa-let-7g-3p, hsa-let-7g-5p, hsa-let-7i-5p, hsa-miR-106a-5p, hsa-miR-106b-3p, hsa-miR-106b-5p, hsa-miR-1179, hsa-miR-124-3p, hsa-miR-1277-5p, hsa-miR-128-1-5p, hsa-miR-128-3p, hsa-miR-1304-5p, hsa-miR-130a-3p, hsa-miR-130b-3p, hsa-miR-142-3p, hsa-miR-153-5p, hsa-miR-154-5p,
hsa-miR-15a-3p, hsa-miR-15a-5p, hsa-miR-16-2-3p, hsa-miR-16-5p, hsa-miR-17-5p, hsa-miR-183-5p, hsa-miR-186-5p, hsa-miR-1908-5p, hsa-miR-190a-3p, hsa-miR-192-5p, hsa-miR-194-5p, hsa-miR-195-3p, hsa-miR-196a-5p, hsa-miR-19a-3p, hsa-miR-19b-3p, hsa-miR-200b-3p, hsa-miR-200c-3p, hsa-miR-200c-5p, hsa-miR-202-3p, hsa-miR-202-5p, hsa-miR-203a-3p, hsa-miR-204-3p, hsa-miR-20a-5p, hsa-miR-20b-5p, hsa-miR-21-5p,
hsa-miR-214-3p, hsa-miR-215-5p, hsa-miR-218-5p, hsa-miR-223-5p, hsa-miR-2276-3p, hsa-miR-24-3p, hsa-miR-27a-3p, hsa-miR-296-3p, hsa-miR-300, hsa-miR-301a-3p, hsa-miR-301b-3p, hsa-miR-302a-3p, hsa-miR-302b-3p, hsa-miR-30a-5p, hsa-miR-30b-5p, hsa-miR-30c-1-3p, hsa-miR-30c-2-3p, hsa-miR-30c-5p, hsa-miR-30d-5p, hsa-miR-30e-3p, hsa-miR-30e-5p, hsa-miR-3120-3p, hsa-miR-3151-5p, hsa-miR-3163, hsa-miR-3175,
hsa-miR-3180, hsa-miR-3180-3p, hsa-miR-3192-5p, hsa-miR-3196, hsa-miR-320a-3p, hsa-miR-326, hsa-miR-330-5p, hsa-miR-335-3p, hsa-miR-337-3p, hsa-miR-338-5p, hsa-miR-33a-5p, hsa-miR-340-5p, hsa-miR-3529-5p, hsa-miR-3611, hsa-miR-3613-5p, hsa-miR-3616-5p, hsa-miR-3619-5p, hsa-miR-3622b-5p, hsa-miR-3666, hsa-miR-3685, hsa-miR-373-3p, hsa-miR-375-3p, hsa-miR-376c-3p, hsa-miR-379-3p, hsa-miR-379-5p,
hsa-miR-380-3p, hsa-miR-384, hsa-miR-3927-3p, hsa-miR-3929, hsa-miR-3942-5p, hsa-miR-3977, hsa-miR-411-3p, hsa-miR-4255, hsa-miR-4291, hsa-miR-4295, hsa-miR-4310, hsa-miR-4314, hsa-miR-4428, hsa-miR-4458, hsa-miR-4478, hsa-miR-4495, hsa-miR-4500, hsa-miR-451b, hsa-miR-452-5p, hsa-miR-4524b-3p, hsa-miR-454-3p, hsa-miR-4646-5p, hsa-miR-4651, hsa-miR-4659a-5p, hsa-miR-4659b-5p,
hsa-miR-4666a-3p, hsa-miR-4696, hsa-miR-4703-5p, hsa-miR-4708-3p, hsa-miR-4723-5p, hsa-miR-4733-5p, hsa-miR-4776-3p, hsa-miR-4793-5p, hsa-miR-4795-5p, hsa-miR-485-3p, hsa-miR-487b-3p, hsa-miR-493-5p, hsa-miR-494-3p, hsa-miR-495-3p, hsa-miR-5011-5p, hsa-miR-511-3p, hsa-miR-5196-3p, hsa-miR-519a-3p, hsa-miR-519b-3p, hsa-miR-519c-3p, hsa-miR-519d-3p, hsa-miR-519d-5p, hsa-miR-526b-3p, hsa-miR-539-3p, hsa-miR-544a,
hsa-miR-545-3p, hsa-miR-548a-5p, hsa-miR-548aa, hsa-miR-548ab, hsa-miR-548ad-5p, hsa-miR-548ae-5p, hsa-miR-548ak, hsa-miR-548am-5p, hsa-miR-548ap-3p, hsa-miR-548ap-5p, hsa-miR-548aq-5p, hsa-miR-548ar-5p, hsa-miR-548as-3p, hsa-miR-548as-5p, hsa-miR-548at-3p, hsa-miR-548at-5p, hsa-miR-548au-5p, hsa-miR-548av-5p, hsa-miR-548ay-3p, hsa-miR-548ay-5p, hsa-miR-548az-5p, hsa-miR-548b-5p, hsa-miR-548bb-5p, hsa-miR-548c-5p, hsa-miR-548d-5p,
hsa-miR-548h-5p, hsa-miR-548i, hsa-miR-548j-5p, hsa-miR-548k, hsa-miR-548l, hsa-miR-548n, hsa-miR-548o-5p, hsa-miR-548t-3p, hsa-miR-548t-5p, hsa-miR-548w, hsa-miR-548y, hsa-miR-5580-3p, hsa-miR-559, hsa-miR-5590-5p, hsa-miR-5688, hsa-miR-5698, hsa-miR-5702, hsa-miR-573, hsa-miR-580-5p, hsa-miR-586, hsa-miR-608, hsa-miR-6080, hsa-miR-619-5p, hsa-miR-622, hsa-miR-6506-5p,
hsa-miR-663a, hsa-miR-664a-3p, hsa-miR-6731-5p, hsa-miR-6741-3p, hsa-miR-6756-5p, hsa-miR-6766-5p, hsa-miR-6776-3p, hsa-miR-6787-5p, hsa-miR-6788-5p, hsa-miR-6816-5p, hsa-miR-6831-5p, hsa-miR-6870-5p, hsa-miR-6878-5p, hsa-miR-6888-5p, hsa-miR-7-1-3p, hsa-miR-7-2-3p, hsa-miR-708-5p, hsa-miR-7111-5p, hsa-miR-7157-5p, hsa-miR-760, hsa-miR-761, hsa-miR-769-3p, hsa-miR-7844-5p, hsa-miR-7851-3p, hsa-miR-8054,
hsa-miR-8055, hsa-miR-8085, hsa-miR-873-3p, hsa-miR-922, hsa-miR-92a-2-5p, hsa-miR-92a-3p, hsa-miR-93-5p, hsa-miR-937-5p, hsa-miR-98-5p

microRNA set: histone H2A-K119 monoubiquitination (GO:0036353)
